GO term: mitochondrial promoter sequence-specific DNA binding
Species: Candida parapsilosis CDC317
Database: Gene Ontology annotations
Description: Binding to a DNA region that controls the transcription of the mitochondrial DNA.
Identifier: GO:0001018
Parent terms: is a transcription cis-regulatory region binding
Aspect: molecular function
Evidence codes: IEA electronic annotation

Genes annotated directly (1):
- RPO41 (DNA-directed RNA polymerase): enables, IEA
